Set: intermingled spleen red and white pulp
Species: Mus musculus (genes given as human orthologs)
Database: Harmonizome dataset MPO Gene-Phenotype Associations
Description: no clear demarcation of the spleen red and white pulp tissue (Mammalian Phenotype Ontology, MP_0008475)
Link: http://www.informatics.jax.org/searches/Phat.cgi?id=MP:0008475
Set type: phenotype
Association: gene-phenotype associations from phenotyping studies of knockout mice
Measurement: association by various assays depending on phenotype

Genes (13):
NFKB2, B3GNT5, FOXP3, IKZF1, PCSK1, SELL, FLT3, TNF, LAMP2, LTB, NKX2-3, ALOX15, BCL3
